# supramolecular fiber organization

Organism: Homo sapiens
Source: miEAA, miRPathDB GO Biological process mature

microRNAs (36):
- hsa-miR-663a
- hsa-miR-5188
- hsa-miR-34a-5p
- hsa-miR-153-3p
- hsa-miR-1-3p
- hsa-miR-625-3p
- hsa-miR-6881-5p
- hsa-miR-144-5p
- hsa-miR-20a-5p
- hsa-miR-200b-3p
- hsa-miR-96-5p
- hsa-miR-145-5p
- hsa-miR-135a-5p
- hsa-miR-31-5p
- hsa-miR-483-3p
- hsa-miR-130b-3p
- hsa-miR-18a-5p
- hsa-miR-99b-3p
- hsa-miR-200c-3p
- hsa-miR-21-5p
- hsa-miR-221-3p
- hsa-miR-92a-3p
- hsa-miR-448
- hsa-miR-149-5p
- hsa-miR-130a-3p
- hsa-miR-143-3p
- hsa-miR-29b-3p
- hsa-miR-133b
- hsa-miR-199a-5p
- hsa-miR-27a-3p
- hsa-miR-429
- hsa-miR-223-3p
- hsa-miR-9-5p
- hsa-miR-148a-3p
- hsa-miR-29a-3p
- hsa-miR-1471
